Organism: Homo sapiens
Source: Harmonizome dataset Pathway Commons Protein-Protein Interactions
Set type: interacting protein
Association: protein-protein associations from low-throughput or high-throughput protein-protein interaction data
Measurement: association by data aggregation

Genes (13):
- ATP6V1B1 (ATPase H+ transporting V1 subunit B1)
- MRPL15 (mitochondrial ribosomal protein L15)
- MRPL39 (mitochondrial ribosomal protein L39)
- NDUFB10 (NADH:ubiquinone oxidoreductase subunit B10)
- NDUFB4 (NADH:ubiquinone oxidoreductase subunit B4)
- NDUFS4 (NADH:ubiquinone oxidoreductase subunit S4)
- PDHX (pyruvate dehydrogenase complex component X)
- PRKN (parkin RBR E3 ubiquitin protein ligase)
- RAB6C (RAB6C, member RAS oncogene family)
- SDHA (succinate dehydrogenase complex flavoprotein subunit A)
- SLC25A46 (solute carrier family 25 member 46)
- UBC (ubiquitin C)
- ZC3H4 (zinc finger CCCH-type containing 4)

Gene list: MARC1
mitochondrial amidoxime reducing component 1.  (NCBI Entrez Gene Database, 64757)
Link: http://www.ncbi.nlm.nih.gov/gene/64757
